Disease: Koolen de Vries syndrome
Species: Homo sapiens
Database: Rat Genome Database disease ontology annotations
Description: A syndrome that is characterized by developmental delay, intellectual disability, muscle weakness (hypotonia), epilepsy, distinctive facial features and congenital malformations of the heart, urogenital tract and the central nervous system, and has material basis in either a chromosome 17 (17q21.31) microdeletion or a mutation in the KANSL1-gene.
Identifier: DOID:0050880
Synonyms: 17q21.31 deletion syndrome; 17q21.31 microdeletion syndrome; chromosome 17q21.31 deletion syndrome; Chromosome 17q21.31 Microdeletion Syndrome; KANSL1-related condition; KANSL1-related intellectual disability syndrome
Parent terms: is a autosomal dominant intellectual developmental disorder; is a chromosomal deletion syndrome; is a Multiple Abnormalities
Evidence codes: EXP inferred from experiment; IAGP association of genotype and phenotype; ISS sequence or structural similarity

Genes annotated directly (1):
- KANSL1 (KAT8 regulatory NSL complex subunit 1): EXP from CTD; IAGP from ClinVar; IAGP from OMIM; 13 more
